microRNA set: regulation of chloride transport
Species: Homo sapiens
Database: miEAA, miRPathDB GO Biological process mature

microRNAs (2):
hsa-miR-223-3p, hsa-miR-495-3p
